Transcription factor: TCF7L2 (transcription factor 7 like 2)
Species: Homo sapiens
Database: ChEA3 tissue library, endocrine glands
Content: genes co-expressed with the factor in samples of this tissue

Co-expressed genes (300):
COX4I1P2, DAOA, FAM47B, MTHFD2P2, CYP51A1P1, RP11-797H7.1, ARF1P2, SLC7A10, HSPB2-C11orf52, HSPB2, EEF1GP7, EEF1GP3, RP11-111F16.2, H3P36, SLC6A4, KIRREL3, GLIPR1L2, ST13P15, RP11-613F7.1, RP11-57C19.2, PHACTR3, RP4-803A2.1, RP1-228H13.1, NDNF, RPS12P26,
UBE2F-SCLY, GAPDHP62, GOLGA6L1, SH2D3C, CYP2R1, RP11-9D8.1, RASA2, TPK1, MDGA1, HHIPL1, ALOX15, IRGM, MTCO2P2, CCT8P1, RPS27P29, VWA2, TMPRSS7, HSPE1P10, LDHAL6A, SPATA31C1, SPATA2L, FOLH1, CMPK2, CCDC196, TIMM10B,
REEP6, RP3-403A15.5, ZNF670-ZNF695, CADPS, ANAPC13, CTF1, PAQR7, AC092933.4, CA6, DENND2A, SLC30A3, APOF, CFAP20DC, RPS4XP17, MTND5P9, SNCAIP, RABAC1, LTO1, JTB, SPNS2, DAPK1, PAOX, MLKL, MTND2P16, DYNC1I2,
TMC7, LYRM9, ZBP1, RP11-294O2.1, RAB42, REEP2, HERPUD2, RP11-7D5.2, POLR2J4, ITK, MAS1, MTCL1, ZNF114, TCERG1, SIRPB2, CUL9, GTPBP3, ZNF366, C9orf72, IGHVII-44-3, TRIM7, SCN3B, TUSC3, GIPC2, ZNF879,
PODNL1, RPL21P8, FSD1L, NRN1L, DNAJC18, RPL23AP74, SMIM11, ARHGEF28, RP4-701O16.5, DMBX1, RPP38, AP2S1, TP53INP2, STX5, SYT16, RP11-544A12.5, QNG1, PDE6A, NOL12, RP5-961K14.2, SPTSSA, LRP3, TPRG1, CTC-543D15.1, ACOT13,
WNT9B, RPL21P135, LRRTM1, KCNA7, PPIL6, ANKEF1, NPC1L1, ADGRF2P, SHISAL2A, SDR42E1, NME4, C5AR2, STMN3, EIF4EBP2, POU6F1, AP005901.1, KLHL33, ATMIN, OPRD1, PLEK2, ABCB9, RCSD1, DSN1, RTBDN, SLC45A3,
NUP42, MAMDC4, RP11-467J12.4, SIDT1, ZFR2, NDUFB6, NPM1P34, BAIAP2L1, SSPOP, ZFX, RHBDD1, AC004453.8, PITPNM3, C2orf92, CCT8, MYO18A, LANCL3, ABHD1, TRIM46, TPGS1, RRP1, NAGPA, NBPF3, ABCA17P, METTL22,
TMA16, REXO1L1P, BCL2L14, RP11-515E23.1, RP13-198D9.4, PGM2L1, LLPH, FOXI3, CARD14, RAB3IP, SETD4, TMEM217, TMEM239, PEX16, TSPAN10, ANKRD29, CTB-134H23.3, RPL21P33, SPACA9, WDR55, AL354822.1, ZNF180, CMSS1, TIGAR, PRSS27,
FTH1P3, CYP20A1, C6orf141, TMEM130, KDM4A, FER1L6, NPM1P18, TAF3, VPS52, RP11-553N16.1, SEC14L4, MPP4, RP11-330L19.2, DENND2C, GALNT9, METTL16, UBE2V1, SERPINA10, CXCR2, PPP1R13L, GAPDHP72, RAB37, PUS3, PNPLA5, PIWIL2,
CYB5R4, CPT1C, GID4, CD3G, CEP78, PEAK3, KCNV1, LMBR1L, MTND1P9, PLEKHH2, DYNC2H1, TYW5, PRPSAP1, LIN7B, MAN1A2, POMGNT1, CES4A, PAK3, PRND, IGF2BP1, DCAF16, IRF4, EEF1A1P10, PSMG4, PHPT1,
PTK6, TAOK3, SEPTIN6, JHY, PRELP, TMEM213, CAMKK1, ZNF527, DENND6A, MAP3K10, RP11-381O7.3, EXOSC2, PSMC6, CTC-451P13.1, RP11-203F10.6, SLX1A, GNE, RGMA, GFUS, GAL3ST4, CDH9, POLR3K, GPR65, URM1, GNRHR2,
GDF5-AS1, SHQ1, PLS1, NLGN3, GDF9, KRR1, STAC2, CRCP, UBE2V2, LILRA5, RPL3P6, ERGIC3, AK7, ZNF583, ZFP14, DPH6, NCF1, METTL25B, AMZ2, STIM2, RP11-473P24.2, COLEC11, ANKUB1, ZDHHC15, FAIM
